Organism: Homo sapiens
Source: Harmonizome dataset GO Biological Process Annotations
Set type: biological process
Association: gene-biological process associations from curated gene annotations
Measurement: association by literature curation

Genes (21):
ADRA2B, ITGB1BP1, PARK7, SRC, PRKCZ, PDPK1, MT3, ADRA2C, PINK1, INSR, WNT5A, TXN, PDGFB, NTF3, ANG, INS, DYNAP, ADRA2A, GAS6, CCDC88A, NTRK3

Gene list: activation of protein kinase b activity
Any process that initiates the activity of the inactive enzyme protein kinase B. (Gene Ontology, GO_0032148)
Link: http://amigo.geneontology.org/amigo/term/GO:0032148
